# GOBP_POSITIVE_REGULATION_OF_MRNA_METABOLIC_PROCESS

Organism: Homo sapiens
Source: MSigDB 2026.2.Hs, GO biological process

positive regulation of mRNA metabolic process

Members (234):
AGO2, AGO3, ALKBH5, BTG2, CAPRIN1, CCNB1, CDC73, CELF1, CELF3, CELF4, CLNS1A, CNOT1, CNOT10, CNOT11, CNOT12, CNOT2, CNOT3, CNOT4, CNOT6, CNOT6L, CNOT7, CNOT8, CNOT9, CPEB3, CSDE1,
DAZAP1, DCP1A, DCP1B, DCP2, DCPS, DDX6, DHX36, DHX9, DIS3, DIS3L2, DND1, EDC3, EDC4, EIF4ENIF1, ELAVL1, FTO, FXR1, FXR2, GIGYF2, GTPBP1, GTSF1, HELZ, HNRNPD, HNRNPU, IGF2BP1,
KHNYN, KHSRP, LSM1, LSM2, LSM3, LSM4, LSM5, LSM6, LSM7, METTL14, METTL16, METTL3, MEX3D, MIR1-1, MIR100, MIR103B1, MIR106A, MIR106B, MIR125A, MIR125B1, MIR128-1, MIR130A, MIR130B, MIR133A1, MIR135B,
MIR137, MIR140, MIR142, MIR145, MIR146A, MIR149, MIR151A, MIR181A2, MIR181B1, MIR181C, MIR181D, MIR185, MIR18A, MIR190B, MIR191, MIR192, MIR193A, MIR195, MIR199B, MIR19A, MIR19B1, MIR200B, MIR200C, MIR203A, MIR204,
MIR206, MIR20A, MIR20B, MIR210, MIR211, MIR212, MIR214, MIR223, MIR23A, MIR24-1, MIR26B, MIR27A, MIR27B, MIR29B1, MIR302A, MIR302C, MIR30B, MIR320A, MIR326, MIR329-1, MIR337, MIR340, MIR342, MIR34B, MIR365A,
MIR373, MIR423, MIR424, MIR4286, MIR483, MIR485, MIR486-1, MIR491, MIR495, MIR497, MIR501, MIR517A, MIR517C, MIR519A1, MIR519D, MIR520C, MIR543, MIR544A, MIR562, MIR608, MIR625, MIR655, MIR663A, MIR665, MIR708,
MIR885, MIR9-1, MIR93, MIR96, MIR98, MIRLET7A1, MIRLET7B, MIRLET7C, MIRLET7E, MOV10, NANOS1, NANOS2, NANOS3, NCBP1, NCBP2, NOCT, NT5C3B, NUP98, NYNRIN, PABPC1, PABPN1, PABPN1L, PAIP1, PAN2, PAN3,
PARN, PATL1, PATL2, PDE12, PIWIL1, PIWIL2, PLEKHN1, PNLDC1, PNPT1, PRDX6, PRMT5, PRR5L, PUM1, PUM2, QKI, RBM24, RBMX, RC3H1, RC3H2, RIDA, ROCK1, ROCK2, RPS6KB1, SAMD4A, SAMD4B,
SNW1, STH, SYNCRIP, TARDBP, TENT4A, TENT4B, THRAP3, TNRC6A, TNRC6B, TNRC6C, TOB1, TRA2B, TRIM71, TTC5, TUT1, TUT4, TUT7, UPF1, UPF2, UPF3B, WDR77, XRN1, YBX1, YTHDF1, YTHDF2,
YTHDF3, ZC3H12A, ZC3H12B, ZC3H12C, ZC3H12D, ZC3HAV1, ZFP36, ZFP36L1, ZFP36L2

Exact source: GO:1903313
